Organism: Homo sapiens
Source: miEAA, miRTarBase mature

microRNAs (15):
- hsa-miR-1228-5p
- hsa-miR-1291
- hsa-miR-345-3p
- hsa-miR-34a-5p
- hsa-miR-3646
- hsa-miR-3662
- hsa-miR-380-5p
- hsa-miR-4512
- hsa-miR-4796-3p
- hsa-miR-563
- hsa-miR-659-3p
- hsa-miR-6775-3p
- hsa-miR-7976
- hsa-miR-9-5p
- hsa-miR-98-5p

microRNA set: HIST1H4H
